# Mature B cell, Blood

Organism: Homo sapiens
Source: CellMarker 2.0
Tissue: Blood
Condition: normal

Marker genes (2):
- HLADR: experiment (PMID 35185925)
- CD19 (CD19 molecule): experiment (PMID 35185925)

Cell Ontology: CL:0000785
Papers: High Interferon Signature Leads to Increased STAT1/3/5 Phosphorylation in PBMCs From SLE Patients by Single Cell Mass Cytometry. Frontiers in immunology 2022 (PMID 35185925)
